# negative regulation of ERBB signaling pathway

Organism: Canis lupus familiaris
Source: Gene Ontology annotations
Aspect: biological process
Evidence codes: IEA electronic annotation

Any process that stops, prevents or reduces the frequency, rate or extent of ERBB signaling pathway.

Genes annotated directly (1):
- LGMN (legumain): involved in, IEA

Further genes annotated to more specific terms (17):
- SPRY1 (sprouty RTK signaling antagonist 1)
- SPRY4 (sprouty RTK signaling antagonist 4)
- NUP62 (nucleoporin 62)
- TSG101 (tumor susceptibility 101)
- CBLC (Cbl proto-oncogene C)
- SPRY2 (sprouty RTK signaling antagonist 2)
- RAB7A (RAB7A, member RAS oncogene family)
- PTPRJ (protein tyrosine phosphatase receptor type J)
- ERRFI1 (ERBB receptor feedback inhibitor 1)
- SPRY3 (sprouty RTK signaling antagonist 3)
- MVP (major vault protein)
- TNK2 (tyrosine kinase non receptor 2)
- SH3GL2 (SH3 domain containing GRB2 like 2, endophilin A1)
- ZFYVE28 (zinc finger FYVE-type containing 28)
- ACP4 (acid phosphatase 4)
- EGFR (epidermal growth factor receptor)
- CBL (Cbl proto-oncogene)

Identifier: GO:1901185
Synonyms: down regulation of EGF receptor family signaling pathway; down regulation of ErbB signaling; down regulation of ERBB signaling pathway; down regulation of ERBB signalling pathway; down-regulation of EGF receptor family signaling pathway; down-regulation of ErbB signaling
Parent terms: is a negative regulation of signal transduction; is a regulation of ERBB signaling pathway
Regulates: negatively regulates ERBB signaling pathway
Child terms with annotated genes: negative regulation of epidermal growth factor receptor signaling pathway (16); negative regulation of ERBB4 signaling pathway (1)
